Integration of provirus
Homo sapiens, Harmonizome dataset Reactome Pathways 2014

Link: http://www.reactome.org/PathwayBrowser/#/R-HSA-162592
Set type: pathway

Genes (9):
- BANF1 (barrier to autointegration nuclear assembly factor 1)
- HMGA1 (high mobility group AT-hook 1)
- KPNA1 (karyopherin subunit alpha 1)
- LIG4 (DNA ligase 4)
- PPIA (peptidylprolyl isomerase A)
- PSIP1 (PC4 and SRSF1 interacting protein 1)
- XRCC4 (X-ray repair cross complementing 4)
- XRCC5 (X-ray repair cross complementing 5)
- XRCC6 (X-ray repair cross complementing 6)
